# MP_DECREASED_STEROL_LEVEL

Organism: Mus musculus
Source: MSigDB 2026.2.Mm, Mammalian Phenotype Ontology

reduction in the level of any of a group of predominantly unsaturated solid alcohols of the steroid group, usually with a hydroxyl group (OH) attached to the third carbon atom, and are present in the fatty tissues of plants and animals; sterols may be found either as free sterols, acylated, alkylated, sulfated, or linked to a glycoside moiety which can be itself acylated

Members (421):
Ncf1, Fto, Xbp1, Ccny, Tbl1xr1, Fabp2, Acads, Cyp27a1, Wwox, Tnip1, Apoa4, Nemf, Arhgap22, Apol6, Mpzl3, Slc16a2, Pcdhb13, Ttc28, Mogat2, Fa2h, C1qtnf1, Samd1, C1qtnf2, Adgrf5, Clps,
Rab36, Dio1, Pnlip, Nsun2, Pde10a, Nab2, Pcdh15, Fads1, Elovl6, Slc38a2, Bag3, Etv6, Gda, Soat2, Fhl1, Smc6, Kpna1, Tars3, Ide, Trmt10a, Padi4, Ilrun, Kiss1r, Slc29a3, Krtap17-1,
Fhip2b, Sc5d, Usp20, Chd7, Rnf10, Esco1, Zfp84, Nes, Zfp787, Pex2, Dusp7, Pctp, Sec24a, Micos13, Peak1, Ccdc92, Snx10, Crhr2, Pik3cb, Baz1b, Ppargc1a, Scube3, Ppard, Eps8l2, Apoc3,
Rpia, Por, Abcc6, Dhcr7, Akap9, Ncoa3, Pon2, Ostm1, Il10, Pitx3, Pkn2, Larp1, Macroh2a2, Pygl, Optn, Mlxipl, Apoe, Bzw2, Lncenc1, Klb, Baat, Pltp, Mir122, Gt(ROSA)26Sor, Ngdn,
Abhd14a, Prkar2b, Dhcr24, Fmo5, Hsd11b1, Gnas, Tmem203, Ube2d1, Abca1, Ddx51, Dhx40, St18, Clcn1, Mgat4b, Uts2, Dnajc15, Wrap53, Mark2, Hfe, Mta3, Umod, Mstn, Hells, Cat, Elk4,
Gusb, Il1rn, Apom, Abhd8, Ctsa, Slain2, Foxa1, Ptcd3, Phex, Kit, Nsf, Tex261, Sox21, Lypla1, Wnt4, Ndufa1, Sertad2, Foxo1, Ttbk1, Rab33b, Saa3, Mbp, Tial1, Ppp2r5c, Fam234b,
Slc51a, Stard4, Tmprss15, Ndst3, Trib2, Apoc4, Pgam5, Tox, Tagap1, Abca8b, Fam161a, Mysm1, Trmt1, P2ry13, Eif4e3, Atp13a3, Zfp558, Brd7, Myzap, Otud7b, Wdtc1, Vkorc1l1, Sec14l2, Snx5, Gba1,
Sox17, Myh7b, Tnks, Pycr2, Gpihbp1, Ltbp1, Trim56, Apoc2, Hr, Synrg, Susd6, Mta1, Marchf9, Dnmt3a, Rad1, Jak1, Actb, Ces1d, Arv1, Gatm, Npc1, Pbx3, Lima1, Samd4, Angptl3,
Tnfsf4, Llgl2, Lcat, Rbpj, Igf2bp2, Gpam, Wdr27, Tuft1, Celf4, Dusp16, Ppp5c, Dmxl2, Fam117b, Kat2b, Pnpla2, Srebf1, Rundc1, Bmal1, Bpnt1, Kcne3, Emcn, Pitpnm1, Gpat3, C2cd4b, Mttp,
Dync1i2, Slc25a21, Gulo, Nr5a2, Enc1, Dusp26, Inpp5k, Anp32b, Pmepa1, Aak1, Lpin1, Acot11, Galnt2, Cdk12, Ldlr, Sidt2, Cenph, Entpd5, Sik3, Csmd3, Becn1, Tcirg1, Wdr47, Zfp715, Dennd5b,
Abcg8, Sptbn1, Lnpep, Inppl1, Prkag2, Camsap3, Dcun1d3, Lpl, Tbc1d10a, Zzef1, Txndc5, Sorbs2, Zfp182, Pcmt1, Palm, Vil1, Dusp1, Pex3, Trim8, Aldh2, Psg20, Lipa, Col18a1, Agtr2, Ube3b,
Slc27a5, Fbxo41, Ldha, Pparg, Morc2a, Gpr82, Adipor2, Scp2, Serac1, Tmem41b, Phyh, Foxo6, Tnik, Slurp2, Apob, Slurp1, Pigh, Far2, Lpp, Tyk2, Mtor, Agrp, Rilpl2, Mark4, Ywhab,
Sag, Rnf130, Lrig3, Csnk2a2, Sec16b, Aebp1, Lyn, Rab5a, Sik1, Dll1, Mbtps1, Pah, Acot13, Rora, Stard10, Dym, Htr2c, G6pc3, Elmod1, Cxcl14, Malrd1, Lmod3, Akap7, Nr1d1, Pemt,
Atad2b, Hnf4a, Atad3a, Nr2c2, Bhlhe40, Gc, Leprot, Pdgfra, Mettl6, Abcb4, Npc1l1, Cyp8b1, Fbf1, Plp1, Bend7, Smc5, Parvb, Ghr, Lactb, Sar1b, Cracdl, Apoa2, Irs1, Cbx6, Abcg5,
Cenpo, Bcorl1, Setbp1, Hnrnpab, Plaat1, Tmem248, Rgp1, Ahrr, Nipa1, Tmem42, Plpp6, Serpine1, Prkab1, Gpld1, Mia2, Dbnl, Angptl4, Sgo1, Krt7, Atp8b1, Acsl5, Fabp6, Bhmt, Ppargc1b, Abca7,
Kics2, Plvap, Pabpc4, Tm6sf2, Or4m1, Tlr2, Miga2, Apoa1, Pcsk9, Rapgef3, Pcsk5, Setd1a, Foxa3, Atg4b, Il2ra, Rnf180, Dbn1, Enam, Zfand6, Cygb, Dhtkd1, Aldoc, Pon3, Ensa, Tmem87a,
Fgl1, Cyb561, Cd44, Cblif, Nrxn1, Dgat1, Reep1, Nr0b2, Copg1, Tchp, Rab5c, Apobec1, Pla2g12b, Hif1an, Plekhf2, Gpr146, Rab3gap2, Hpn, Agmo, Srebf2, Fgd5

Exact source: MP:0012225
